microRNA set: toxin transport (GO:1901998)
Species: Mus musculus
Database: miEAA, GO Annotations indirect mature

microRNAs (65):
- mmu-miR-742-3p
- mmu-miR-466m-3p
- mmu-miR-291b-5p
- mmu-miR-3078-5p
- mmu-miR-223-3p
- mmu-miR-466d-5p
- mmu-miR-17-5p
- mmu-miR-1953
- mmu-miR-466f-3p
- mmu-miR-3102-3p
- mmu-miR-136-5p
- mmu-miR-301b-3p
- mmu-miR-23a-3p
- mmu-miR-329-3p
- mmu-miR-24-3p
- mmu-miR-466l-5p
- mmu-miR-125b-5p
- mmu-miR-16-5p
- mmu-miR-27a-3p
- mmu-miR-495-3p
- mmu-miR-5101
- mmu-miR-351-5p
- mmu-miR-377-3p
- mmu-miR-7b-5p
- mmu-miR-5135
- mmu-miR-466h-3p
- mmu-miR-541-5p
- mmu-miR-324-3p
- mmu-miR-297a-5p
- mmu-miR-210-5p
- mmu-miR-5125
- mmu-miR-466i-3p
- mmu-miR-190a-5p
- mmu-miR-29b-3p
- mmu-miR-876-5p
- mmu-miR-758-3p
- mmu-miR-340-5p
- mmu-miR-9-5p
- mmu-miR-342-3p
- mmu-miR-15a-5p
- mmu-miR-362-5p
- mmu-miR-181b-5p
- mmu-miR-501-5p
- mmu-miR-362-3p
- mmu-miR-1968-5p
- mmu-miR-466o-3p
- mmu-miR-466i-5p
- mmu-miR-30e-5p
- mmu-miR-105
- mmu-miR-26a-5p
- mmu-miR-221-3p
- mmu-miR-669b-5p
- mmu-miR-149-5p
- mmu-miR-200a-3p
- mmu-miR-425-5p
- mmu-miR-291a-5p
- mmu-miR-1943-5p
- mmu-miR-694
- mmu-miR-181a-5p
- mmu-miR-466k
- mmu-miR-3110-5p
- mmu-miR-19b-3p
- mmu-miR-1192
- mmu-miR-125a-5p
- mmu-miR-124-3p
